Organism: Homo sapiens
Source: Enrichr library GO Biological Process 2026
Set type: genes annotated to a Gene Ontology biological process
Resource: http://www.geneontology.org/

Genes (106):
DRG1, DRG2, EEF1D, EIF2B1, EIF2B2, EIF2B3, EIF2B4, EIF2B5, EIF2S2, EIF2S3, EIF3I, EIF3M, EIF4A1, EIF4A2, ETF1, FAU, FTSJ1, GTPBP1, RACK1, RPL10, RPL10A, RPL11, RPL12, RPL13, RPL13A,
RPL14, RPL15, RPL17, RPL18, RPL18A, RPL19, RPL21, RPL22, RPL22L1, RPL23, RPL23A, RPL24, RPL26, RPL26L1, RPL27, RPL27A, RPL28, RPL29, RPL3, RPL30, RPL31, RPL32, RPL34, RPL35, RPL35A,
RPL36, RPL36A, RPL36AL, RPL37, RPL37A, RPL38, RPL39, RPL39L, RPL3L, RPL4, RPL41, RPL5, RPL6, RPL7, RPL7A, RPL8, RPL9, RPLP0, RPLP1, RPLP2, RPS10, RPS11, RPS12, RPS13, RPS14,
RPS15, RPS15A, RPS16, RPS17, RPS18, RPS19, RPS2, RPS20, RPS21, RPS23, RPS24, RPS25, RPS26, RPS27, RPS27A, RPS28, RPS29, RPS3, RPS3A, RPS4X, RPS5, RPS6, RPS7, RPS8, RPS9,
RPSA, RPSA2, RWDD1, SARS1, UBA52, ZC3H15

Gene list: Cytoplasmic Translation (GO:0002181)
